microRNA set: Polycystic Kidney Disease
Species: Homo sapiens
Database: miEAA, HMDD precursor

microRNAs (13):
hsa-mir-192, hsa-mir-223, hsa-mir-92a-1, hsa-mir-205, hsa-mir-143, hsa-mir-193b, hsa-mir-15a, hsa-mir-19a, hsa-mir-20a, hsa-mir-18a, hsa-mir-365a, hsa-mir-19b-1, hsa-mir-17
